# cell migration involved in heart development

Organism: Danio rerio
Source: FishEnrichr library Phenotype GeneRIF Predicted zscore
Set type: genes predicted for the term from their co-expression with genes already linked to it

Genes (92):
racgap1, sox19b, esco2, sulf1, lnx2b, ncapd2, ubr3, dnmt1, ddx39ab, selenoh, fbl, fgfr1a, tnpo2a, uhrf1, ssrp1a, ajuba, cyp17a1, dock1, ezh2, plk1, chd7, flii, unga, nsmaf, mid1ip1l,
top2a, mylipa, pwp2h, cdh1, slc25a25a, pak4, arf5, ctcf, ryk, dtl, brca2, bmb, epcam, prmt6, dvl2, cyp11a1.1, sall4, hells, aspm, buc, nus1, akap12b, rarab, ahctf1, ruvbl2,
aurka, elavl1a, urb2, wnt8a, cnp, znf574, mkks, ttk, cdt1, caprin2, nusap1, sox11b, gdf3, tmprss4a, arf1, pard6gb, sass6, gspt1l, cdc25b, st14a, bmp15, irag2, nucleolin, snu13b, ctnna1,
snai1a, rac1a, rbpja, cdk2, ror2, kif11, rrm2, aurkb, cemip2, hcfc1a, vangl2, plxnb2a.1, ncaph, ca15b, smarca4a, cdc6, cnot8
